# Esophagus - Muscularis Male 40-49

Organism: Homo sapiens
Source: Enrichr library GTEx Tissues V8 2023
Set type: genes expressed above or below average in a tissue or tissue sample
Resource: https://gtexportal.org/home/

Up-regulated or higher (87):
- AARD (alanine and arginine rich domain containing protein)
- ABCC1 (ATP binding cassette subfamily C member 1 (ABCC1 blood group))
- ACTG2 (actin gamma 2, smooth muscle)
- ADCY5 (adenylate cyclase 5)
- ADRB3 (adrenoceptor beta 3)
- ANKS1A (ankyrin repeat and sterile alpha motif domain containing 1A)
- ANTXR2 (ANTXR cell adhesion molecule 2)
- ARHGAP10 (Rho GTPase activating protein 10)
- ARHGEF26 (Rho guanine nucleotide exchange factor 26)
- ARMC9 (armadillo repeat containing 9)
- ARSB (arylsulfatase B)
- BCHE (butyrylcholinesterase)
- BTC (betacellulin)
- CACNA1H (calcium voltage-gated channel subunit alpha1 H)
- CACNB2 (calcium voltage-gated channel auxiliary subunit beta 2)
- CALD1 (caldesmon 1)
- CCDC69 (coiled-coil domain containing 69)
- CHRM3 (cholinergic receptor muscarinic 3)
- CNN1 (calponin 1)
- CNTNAP3 (contactin associated protein family member 3)
- CNTNAP3B (contactin associated protein family member 3B)
- COL4A5 (collagen type IV alpha 5 chain)
- COL4A6 (collagen type IV alpha 6 chain)
- CYSLTR1 (cysteinyl leukotriene receptor 1)
- DAAM2 (dishevelled associated activator of morphogenesis 2)
- DENND2A (DENN domain containing 2A)
- DGKG (diacylglycerol kinase gamma)
- DHX35 (DEAH-box helicase 35)
- DPYSL3 (dihydropyrimidinase like 3)
- EPHA7 (EPH receptor A7)
- FBXO30 (F-box protein 30)
- FNBP1 (formin binding protein 1)
- FOXF2 (forkhead box F2)
- FOXP1 (forkhead box P1)
- GIPC3 (GIPC PDZ domain containing family member 3)
- GPC4 (glypican 4)
- HDAC9 (histone deacetylase 9)
- HLF (HLF transcription factor, PAR bZIP family member)
- HOXA4 (homeobox A4)
- HOXB2 (homeobox B2)
- HPSE2 (heparanase 2 (inactive))
- ITGA1 (integrin subunit alpha 1)
- JPH2 (junctophilin 2)
- KANK2 (KN motif and ankyrin repeat domains 2)
- KCNMB1 (potassium calcium-activated channel subfamily M regulatory beta subunit 1)
- KCNQ4 (potassium voltage-gated channel subfamily Q member 4)
- KIAA0753 (KIAA0753)
- LHCGR (luteinizing hormone/choriogonadotropin receptor)
- LPP (LIM domain containing preferred translocation partner in lipoma)
- LSM11 (LSM11, U7 small nuclear RNA associated)
- MYH11 (myosin heavy chain 11)
- MYL9 (myosin light chain 9)
- MYLK (myosin light chain kinase)
- NKX6-1 (NK6 homeobox 1)
- NRP2 (neuropilin 2)
- NTN1 (netrin 1)
- PALLD (palladin, cytoskeletal associated protein)
- PGM5 (phosphoglucomutase 5)
- PLEKHO1 (pleckstrin homology domain containing O1)
- PPP1R12A (protein phosphatase 1 regulatory subunit 12A)
- PPP1R12C (protein phosphatase 1 regulatory subunit 12C)
- PRUNE2 (prune homolog 2 with BCH domain)
- PYGB (glycogen phosphorylase B)
- RARB (retinoic acid receptor beta)
- RBPMS (RNA binding protein, mRNA processing factor)
- RGMA (repulsive guidance molecule BMP co-receptor a)
- RGMB (repulsive guidance molecule BMP co-receptor b)
- RGS2 (regulator of G protein signaling 2)
- RSPO3 (R-spondin 3)
- S1PR3 (sphingosine-1-phosphate receptor 3)
- SACK1D (scaffolding CK1 anchoring protein D)
- SCUBE1 (signal peptide, CUB domain and EGF like domain containing 1)
- SEMA3A (semaphorin 3A)
- SLC2A12 (solute carrier family 2 member 12)
- SLITRK3 (SLIT and NTRK like family member 3)
- SMTN (smoothelin)
- SORBS1 (sorbin and SH3 domain containing 1)
- STON1 (stonin 1)
- SYDE2 (synapse defective Rho GTPase homolog 2)
- SYNM (synemin)
- SYNPO2 (synaptopodin 2)
- TPBG (trophoblast glycoprotein)
- TRPC6 (transient receptor potential cation channel subfamily C member 6)
- TTC23 (tetratricopeptide repeat domain 23)
- WLS (Wnt ligand secretion mediator)
- WWTR1 (WW domain containing transcription regulator 1)
- ZNF503 (zinc finger protein 503)
